Organism: Mus musculus
Source: Enrichr library JASPAR PWM Mouse 2025
Set type: genes with a predicted binding motif of a transcription factor near the promoter
Resource: https://jaspar.elixir.no/

Genes (2500):
ZNF395, Rtl8c, ZNF169, Smarce1, Itih1, Fam20b, Eif2a, Zbtb47, Prcp, Slc25a34, Myo15b, Eef1a2, Ccdc159, Mrgprx1, Ldlr, OR5P2, Lama1, Id2, Otud3, KRTAP4-12, Bpifb4, Il21r, Smtnl2, Lbp, Pou3f1,
Smad5, Gnpda1, Cirbp, Fbxl6, Nup188, Tcf20, Angptl2, Atp1a4, Pcdhga5, Tmem79, Hace1, Syt15, Ak1, Strada, Nlgn1, Ache, Ripply1, Flrt1, Trim56, Mrpl14, Accsl, Arfgef2, Rdh16, Bex2, Fzd1,
Hsd3b1, Tex44, Lcn10, Slamf9, Slc25a15, Ldhd, Rdh14, Dhx33, Sanbr, Dennd11, Dcaf13, Ivns1abp, Cldn4, Bdkrb1, Or10a2, Fam167b, Zbtb32, Spag6, Erp44, Or2w3, Nudt11, Adamtsl2, Rab7, OR2T5, Plekho2,
Polr1g, Mcl1, Nsmce4a, Trim15, Arhgap19, Prrg3, Acbd4, Dtwd1, Slc22a1, Wnt9b, Usf2, Cdcp2, Kmt5b, Nme2, Acsl1, Ggt5, Tbc1d30, Tnrc6c, Aurkaip1, Rhod, Ppp1r13b, Sipa1l3, Spem2, Dbnl, Prss56,
Tnfsf13, Rep15, Gas2, Samsn1, Smc1b, Dnajb1, Man2b2, Ppp3ca, S100a9, ZNF213, Prss2, Krt36, Tnni2, Arhgap8, Vps29, Suco, ZNF724, H1f0, Tmprss4, Plekhh3, Mpig6b, Ttll1, Mad2l1bp, Eng, Tmem219,
Apbb2, Nras, Gpsm2, Klrc1, Sp2, ZNF233, Tbrg1, Tpcn1, Tspan32, Col15a1, Ugt1a7c, Dpy19l2, Gtf2a2, Tpgs1, Hrct1, Mastl, ZNF519, Pot1a, Mrps26, Sv2c, Or6c76, Nos1ap, Crtac1, Gpr17, Ndst2,
BUB1B-PAK6, Nol6, Srl, Il25, Exoc3l2, Cldn15, SERPINA3, KRTAP4-5, Gabbr2, Optn, Msx1, Pus7, Chpf, Lhx2, Acsl4, Crabp1, Mnx1, Rcor2, Rskr, Galr1, S100a3, Serpinb9, Gpr137, Gstm1, Sav1,
Pgpep1l, H4C15, Rnf186, Acsm3, Havcr1, Rabgap1l, Gse1, Rab27a, Cacna1h, Pnrc1, UGT1A3, Emilin1, Alox12b, Glrb, Hrk, Abca8b, Spmip7, Eif1ax, Odf2l, Samd5, Ggct, Nhsl1, Bphl, Pdha2, CLEC4C,
Espn, Atp1b1, Raet1e, Ifi211, P2rx5, Lgals3, Get4, Dram1, Caap1, Nanp, Asap1, Lama5, Kif23, Dcaf12l2, Epn3, Fam110a, Phgdh, Slc25a16, Slc38a5, Tram1, Slc37a2, Hnrnpk, Tsc22d4, Asdurf, Nr0b2,
Lmbr1, Ucn, Msh4, LY6S, Mrc2, Slc1a3, Popdc2, Defa6, Serpinf2, Pbld1, Pgap1, Mtmr10, Ccdc136, Neo1, Gdpd5, Zfp740, Dffb, Ubc, Kcnk12, Alcam, Cnmd, Htra4, Gadd45a, Eno1, Cxcl3,
Pitx3, Tfap2c, Slc27a3, Cyb5r3, Ces1g, Prph2, Mmab, Cdh17, Birc5, Ccdc192, Tnfrsf1a, Aqp11, Pdia3, Zfp319, Erich1, Yaf2, FAM90A19, Taf7l, Gdf15, Serpini1, Mark3, Hs3st1, Mpp2, Prrt4, Elac1,
Csta1, Lrrc38, Dgat2, Tgfbr3, Eddm13, Spdef, Tubgcp6, Igf2, Cdh2, Pgrmc2, Jmjd8, OR4X2, Hs3st4, Gsdma, Jsrp1, Ece1, Lcn6, Aldh3b2, Col6a2, Myef2, Lox, Myh6, Arhgef19, Fam227b, Cd200r1,
Pld6, CTAG1B, Gna11, Adrm1, Ap3m1, Sh3tc1, Xxylt1, Qrfpr, DEFB121, Hephl1, Vps35l, Pcnp, Aspdh, Kcnq4, Cdc27, Tecpr2, Zzef1, Ssh2, Flvcr1, Hmbox1, Gatd3a, Sdk1, Nab1, Zfpm1, Foxred2,
Tead1, Corin, Mdm2, Ttl, Pimreg, Atxn1l, Ptprz1, Faim, Nhlrc1, Trim5, Ocstamp, Xylt2, Smg9, Lenep, Ncor2, Ephx3, Pcdha4, Mrps18c, Metap2, Atg4a, Prr5l, Xrn2, Phactr3, Map3k10, Lhfpl3,
Gsdmc, Krt16, Jak2, KIAA1755, Samd15, Clec2l, OR5T2, Slc25a36, Nlrc3, Cacng6, Nagk, Igf2r, Clasp1, Ier2, Lhfpl1, Bax, Acp5, Dnmt3b, Fnta, Rassf10, Opn3, Eea1, Slc9a7, Tnfsf9, Haghl,
SGO2, Trpt1, Agxt, Ankrd50, Lrrc8c, Rrad, Max, Cwc22, Ufl1, Paxip1, Acad11, Serpinf1, Prss22, Dhx35, Slc68a1, Percc1, Vdac1, KRTAP10-11, Ppp1ca, Zfp367, Dcaf12, Ca5a, Pla2g4e, Prkd1, Pkd1, Anxa5,
Tmem237, Usp20, Arhgap26, CIST1, Mien1, Dph2, Mc1r, Gbp2, Lrp12, Or5v1, Pole, Krtap29-1, Rbm15, Esco1, Casp6, OR7G1, Zdhhc23, Deaf1, Il22, Whrn, Cgn, B4galnt4, Pdgfa, Pkn1, Selenon,
Elf3, Plek, Hoxc9, Arid3b, Sec61a1, Axl, Rrm2b, FTL, Col8a1, Ralyl, Pdzk1, P4ha1, CYP4F8, Hdac11, Hrnr, Cks1b, Ltbr, Krtap4-1, Zfp654, Mafg, Avpr1a, Tex35, Epha3, ISOC2, Dido1,
Sdccag8, Lrtm1, Slc25a2, Fut9, Slc26a11, MOGAT3, Ube2z, AQP12B, B3gat1, Prr5, Ablim3, OR10H2, H2ac4, Micu1, Cc2d2a, Hlf, Chga, Ttyh3, Psma7, Cd99l2, Grip2, Traip, Sytl1, Mbd5, Arfgef1,
Odf2, Itpr2, Fbxo31, Flt3l, Reps1, Samd11, Vsig10l, Maz, Styk1, Pdcd10, Fgf21, Tepsin, Epdr1, Cd27, Grep1, DGCR6L, SLFN12L, Zc3h7a, Bag2, Cpox, Vsir, Pde6h, Ccdc134, Cdhr2, Tmem275,
Ucma, Dscam, Lyrm7, Wiz, Jag2, Ifna7, Slit3, Chrna10, Mfn2, Esrp2, Casq1, Catsperg2, Bhlha9, Aimp2, Smim29, Slpi, Or4d2, Rad21, Adgrf3, Them6, Rnf207, Ppp1r3d, Rhbg, Kifc1, Or5an1,
Lacc1, Wfdc1, Cxcl10, Kcna6, Lrrc14, Sar1a, Dhrs7, Gapdhs, Surf4, Aatk, Btc, Gpc2, Sbno1, Pusl1, Zfp385a, R3hdm4, Plcxd1, Znrd2, Cacna1g, Il10rb, Abcb9, Ifit3, Vav2, Septin7, Slc48a1,
Abi2, Dcaf5, Sh2d6, Fblim1, Apoo, Ttc21b, OR7G2, Cdc5l, Pcdhb16, Serpinh1, Sh2d1b1, Eif4a3, Mphosph6, Gjb6, Rundc3b, Meaf6, Muc6, Teddm1a, Mfap4, Egln1, Rusf1, Pcdhb4, Msh5, Zscan29, CSHL1,
Cx3cl1, Tlr2, Chd1l, Pnpla6, Spns3, Shmt2, Dnajb9, Ankrd33b, Hmgcs2, Tmem168, Fam89a, Arl5c, Alyref, Drc10, Msmp, Panx3, Gpr88, Ing3, Zkscan17, H2az2, Syde1, Pdzd4, Tbc1d2b, Dpcd, Pdia2,
Sycp3, Rabac1, Plekha2, Slc44a5, Cct4, HLA-DMB, Lefty1, Prss41, Tent5c, Ahcy, Dmac1, Etv2, Ccdc171, Fscn1, Rpl18a, Vsx1, Rusc1, Scp2d1, Pnma8c, Jade3, Pwp2, Tceal6, Grk1, Vti1b, Slc16a13,
Bmpr2, Chrnb4, Nod1, Tanc2, Xaf1, SFTPA2, Tmem273, Srd5a2, Pcgf1, Snapc2, Syt10, Plaa, Potefam1, C1qc, Pcdh10, Prkd2, Jdp2, Cd59a, Cnga2, Thrsp, Knstrn, Lrg1, DYNLT1, Ank1, Cyp11a1,
Dpys, Ptrhd1, Mgp, Prkdc, Lhcgr, Srms, Clba1, Tgm5, Atp6ap2, Polr1a, Clec14a, Endod1, Gps1, Eya2, Sprtn, Krt32, Tbc1d1, Cers6, Celf2, Ifit1bl2, Tab3, Pth1r, Spg11, Sptssa, Bmper,
OR1A2, Abo, Fmo4, Ptgir, Spaca1, Entrep2, Zc3h14, Degs2, Dnaaf6, P2rx6, Gpr3, Mrgpre, Dusp15, Iqgap2, Capn15, Dpp7, Mtnr1a, Cldn25, Trf, Flnb, Cyth2, Gpr135, Foxf2, Serinc4, Msh2,
Ercc5, STEAP1B, Abhd12, Cass4, Dpep2, Fgf11, Atp6v0c, Peds1, L3mbtl1, Cenpo, Lrig2, Cabp4, Kdm6a, Ffar1, Mgmt, Ang, OR7E24, Ptpmt1, Myo1h, Dtx1, Tgoln2, Nova2, Anapc10, Cyria, Jkamp,
Tram2, Fxyd2, Adat3, Prex1, Ncbp2as2, Wfs1, Ca3, Trim61, Rfng, Spock1, Ros1, Creld2, Sergef, Rab17, Smim32, Nptxr, Irx4, Ccdc122, Stoml3, Daam1, Tab2, Nrros, Rbsn, CYP2A7, Ago1,
Pde8b, Dtx4, Ltb4r2, Tarbp1, Mpc2, Sec31b, Hfe, Slc35f1, Hal, Rps6ka1, Firrm, Cd244a, Cryba4, Hs1bp3, Satb1, Cldn20, Phf14, Nrg4, Ift70b, Fermt1, Tnfrsf1b, P4htm, Rrn3, Vpreb1a, OR14C36,
Lrp2, Slc6a20b, SLCO1A2, Fam124b, Shisa4, Atp2a1, Lmntd1, Ap2s1, Omp, Tomm40l, CYP3A5, Zcchc2, Zar1, Afap1l1, Pdlim7, Cdcp1, Khk, Npc1, Vps13d, Nup54, Gpr26, Klk6, Asb18, Mcoln2, FAM9B,
Entpd7, Inka1, Serp1, Pabir2, Itm2c, Cnksr1, Ppp1r14a, Slc5a1, Dpt, Cobl, Fem1c, Sorcs2, Kdm6b, Map7, Zfpl1, ZNF34, Lin54, Lamc2, Npw, Smim44, Dse, Plekhb1, Tmf1, Snx14, Mvk,
Atp9a, Arvcf, Gpr37l1, Cd46, Lair1, Mroh1, Mast3, Ptx4, Tyw5, Tmem54, Kpna2, Pfkfb3, Hcrtr1, Phlda3, Tacr1, Cib1, Vta1, Ap5s1, Vrk3, Cers1, OR10AG1, Sct, Lonp1, Thsd7b, Crocc2,
Pirt, Znrf4, Arhgef7, Parm1, ZNF780A, Atg16l2, Pkp1, Slc19a1, Lrpprc, Ear3, Irak3, Tgfa, Obsl1, Chlsn, Csgalnact2, Pspn, Crb2, Gorasp1, Endou, Khnyn, Mettl18, Fbxl7, Dync2i1, Musk, CCL21,
Soat1, Fem1b, Styx, Dnah1, Or10a3, Emb, Chmp2a, Slc2a8, Creb3l3, Rce1, Kcnma1, Ipmk, Myh11, Tssk2, Aldh5a1, Akap1, Gabre, Cd276, Nalcn, Fasn, Ffar3, ZNF205, Zfand3, Senp2, St6galnac3,
Ift22, Zcchc14, Mab21l4, Nkpd1, Sh3kbp1, Fut1, Apoc3, Krt80, Vash2, Stra8, Oxtr, Pcdhb5, Hint2, Poglut1, Podxl, Otop2, Eif2b4, Vsig2, Cela3a, Runx3, RNASET2, Kcne3, Myg1, Cux2, Zfp41,
SLCO6A1, Mtif3, Lemd2, Tmem117, Hectd2, Pdcd4, Rpp25l, Strip1, Spmip11, Nhej1, Klc3, Rad9a, Trpv4, Qsox1, Efcab3, Spata16, Boll, Lin7b, Veph1, KRTAP13-3, Lypla1, Uap1l1, Galntl6, CLCA4, Tango2,
P4ha3, Sun1, Krtap3-3, Ormdl1, Npbwr1, Ano10, Magea10, Top1mt, Slc10a3, SERPINB1, Mark2, Prr30, Col6a3, Dusp12, Tcn2, Hook2, Ift20, Sgk3, Cyb5d2, Ctps1, Atp6v0d1, Slc24a4, Ndufaf6, Igfbpl1, Poll,
Slc45a4, Cst3, Lgr5, Trpa1, Trp73, Gpatch2l, Chchd4, Ubl4a, Ngef, Angptl7, Pdrg1, Armc8, Kcng4, Homer2, Kcnmb3, Cacna2d1, Gpsm1, Cep135, Apol6, Il4, Umps, Pabpc1l2b, Mn1, Frat1, Paqr9,
Slc1a4, Rassf9, Zfp628, Gpr31, Dntt, Mycn, Eme2, Sbk1, Ubxn2b, Glyat, Anks3, Nat14, Tesc, Rnf123, Camk2n1, Gls2, Nipsnap3a, ERVFRD-1, Septin11, Grb2, Atp2b4, Tpsg1, Krtap11-1, Lgals1, Glmn,
Trappc14, Tmem255a, Gzmb, Trim42, Inpp1, Rnase1, Trappc1, Rell1, Unc80, Cnpy3, Sytl4, Slc39a2, Tmem131l, Alad, Ccna1, Ap1b1, Mst1r, Tff3, Wdr45b, Prr33, Trappc10, Sp8, Socs4, Mri1, Rcan1,
S1pr2, P4hb, Rpusd1, Fam20a, Slc22a15, Fbxw5, Myl4, Nkx2-2, Cep85l, Pcsk5, Klhdc9, Ttll10, Apol7a, PRR23B, Notch1, Stk16, CYP21A2, Klk1, Kdm7a, Ssr1, Mcrs1, Rd3, Rmnd1, Vamp3, Zbtb5,
Nt5dc2, Dpep1, Coxfa4l2, Slc66a1, Taok3, Foxp3, Kbtbd12, Galnt18, Ccdc9b, Pcsk4, Emid1, Tex261, Gpr12, Mnmip1, Lonrf2, Agbl1, Crybb3, Cnih4, P3h4, KRTAP4-3, Prss38, Nipal4, Zfp641, Tctn3, Oas2,
Msrb1, Slc67a2, TNFRSF10D, Gpr101, Gjb5, Crhr2, Entpd1, Cpne3, Sc5d, Alpk3, Mon2, Cldn9, Filip1l, Sgsm2, Acbd3, Apoe, Spns1, Qrich2, Cfp, Tbxa2r, Cotl1, Rnf169, Kcnh8, Rora, Fbxw20,
Smpd1, Samtor, Cdk2ap1, Rnf126, Sirpb1a, Rgs9bp, Sipa1, Nat8, Gpaa1, Myo18b, Pcnx2, Saxo1, Sowaha, Rnd1, Snx9, Dsc3, Amhr2, Gdnf, Asah1, Adamts16, Lsm5, Map4k2, Tmed3, Slc16a9, OR5H15,
Sbspon, Arhgap35, Efna2, Gde1, Irf8, Grik5, Cyp46a1, Chml, B3galt4, Arhgef12, Tshr, Slc6a9, Hspa4l, Anxa6, Sox8, Gfra4, Prkg1, Pcsk1n, Zfp280c, Sgsh, Hus1b, Cenpi, Lrrc24, Unc93a, OR51C1,
Cdpf1, Plpp6, Dgcr2, Entrep3, Arrdc4, Ppp1r1b, Ccnq, Pik3r3, Osbpl6, Fgfbp3, OR4A16, Wdfy2, Spam1, Shbg, Mideas, Ppp1r3f, Get3, Iqcf6, Ppil3, Plscr1, Inf2, Muc5ac, Plbd2, Fzd5, Lrfn4,
Otud6b, Grifin, Med13, Wdr13, Shmt1, Edaradd, Cs, Pnpo, Slc6a8, Pxmp2, Gpat4, Inpp5a, Gpr151, Lfng, Ret, Bmp2, Nmu, Chek2, Adrb2, Usp28, Rnf44, Dcaf6, Dnajc2, Fhdc1, Ap1s2,
Smim7, Noto, Slc8b1, Fbxo5, Myocd, Hmcn2, Cbx6, TCP10L, Ppbp, Phc2, Hpn, Tekt4, Clasp2, Limd1, Atp5me, Mki67, Ddx6, Ptgds, Tmem175, Paqr8, Smarcd3, Sec14l3, Cggbp1, Slc22a16, Gng7,
Wdr20, Il20, Ppp1r12a, Ripk3, Fscn2, Slc2a13, Fstl1, Serpinb6a, Ptchd1, Sstr4, Mpz, Tsr1, Sarm1, Stk17b, Oser1, Chsy3, Prx, Tpsb2, Adra2b, Ankrd55, Slc2a10, OR8G5, Nif3l1, Asxl1, Epor,
Ak8, Slc13a2, Zbtb45, Ptprm, S100a14, Dennd2a, Aph1b, Zmat4, Tbc1d16, Pggt1b, Chd8, Oxct2a, Ttr, Calhm2, Slc25a32, Ccn5, Ube2v1, B4galt5, Arv1, Snap91, Stkld1, Cdk13, Ttc21a, Siglece, Nefh,
Asb16, Rgs11, Acot4, Nyap1, Vps37c, Timm8b, Yeats2, Garem1, Zfp82, Fam53a, Commd9, Faap24, Trim26, Vwa5b1, Csk, Ptpn7, Tmem231, App, PPP1R2B, TUBA3C, Alkbh2, PNMA6F, Plk2, Ch25h, Eps8l3,
Ccdc137, Gabpa, Leprot, Lpin3, Cd209a, Ssc5d, Abca2, Kcnf1, Src, CES2, Atp8b4, Or3a1, Gas2l3, Cnbp, Gimap7, Ctsd, Prlh, Gpr142, H2bc13, Slc22a5, Slc10a4, ZNF892, Incenp, Arhgap12, Rbm5,
Rfk, Alk, Pam16, Tsbp1, Gtpbp6, Alpl, Snap29, Coch, Egfl6, Lmbrd2, Cpne2, Rsph10b, Cimap1d, Marchf9, Klhl18, Coro1b, Cpsf4l, Rpap1, Mtres1, Lingo1, Camk2g, Chtf18, Dlgap3, Pqbp1, Npr1,
Ttbk1, Isca1, Lyar, Acsm4, Mybpc2, Mogat2, Glyr1, Rec114, Mageb2, Or51e2, Fam167a, Tecr, Fbn1, Krt79, Galk1, Rnf32, CLDN34, CORO7-PAM16, Dolk, Ptp4a3, Nphp4, Ttll4, Lrcol1, Flcn, Wfikkn2,
Pxk, NPY4R2, Naaa, Cdhr1, Stom, Stk32b, Tgfb1, Hmgb3, Kctd7, Fkbp1b, Crtap, Ccnjl, Nog, Acd, Vps26c, Smchd1, Pir, Pcyt2, Ripk2, Slc9a8, Kcp, Gbp4, Wapl, Serpina12, Stk36,
Usp25, CALML5, Vcpip1, Vdac2, Psmc5, Pikfyve, Cibar2, Scand1, Nin, Cep104, Rnf25, Hcrt, Gprc5b, Ndufs5, Hs6st3, Mycbp2, Vstm5, Dnajc1, CES3, KHDC1L, Nherf2, Vac14, Fgd3, Hgfac, Tmem14c,
Gnptab, Acap2, Tspan15, Krtap7-1, Tmem51, Pop5, Coq2, Zpbp, Dmpk, Praf2, Gbp6, Gemin5, Sox5, Vwa7, Tfeb, Pip5k1b, Septin8, Spin4, Ube2d1, Sh3d19, Ly6h, Cdr2l, Boc, Aatf, Dmtf1,
Aff4, Glb1l, VN1R5, Pck1, Kcne5, Dynll2, Sema3g, Ubl4b, Pde11a, Dph5, Zc3h12a, Zic4, Cdx1, Clec2d, Gpr62, Epx, Rock2, Plxnd1, Pdlim3, Rpl35, Cxxc5, Arl10, Il11ra1, Slc27a1, Rnf138,
Slc25a23, RBMY1D, Or5b3, Dab2ip, Pik3r5, Nme3, Obp2b, Hsp90ab1, Atp11b, Acaa1a, Tmem43, Nme4, Podnl1, Ly6e, Srsf6, Mapre2, Bin2, Scnn1g, Cdh11, Pus1, SLC5A4, Spata25, Map3k8, Tcerg1l, Sult2a1,
Rnf26, Sh2d3c, Champ1, Rtp3, Mcub, Ism2, Spaca4, Fhod1, Maged1, Zcchc12, Plg, Gpr173, Plxnb2, Asb1, Adam12, Tmem42, Clstn1, Eml1, Kit, Ctrl, Unc13d, Cdh24, Rsad1, Cyp26a1, Kcnh1,
Smim24, Ints9, KRT6C, Plaat5, Mymx, Chadl, Hsf1, Hsp90b1, Trim9, Slc22a13, Emp2, Wdr64, Rab28, Fryl, Stau1, Gabrd, Slc6a4, Necab3, Ints6, R3hcc1l, Cdc37l1, AKR7L, Or6s1, Or2d2, Krt33a,
Degs1, Chmp7, Bcl2l11, Irf2bp2, Caly, Sertm1, Otud1, Krt71, Nkiras2, ZNF845, Smap2, Hmgn3, Grin2c, Thumpd1, Cers2, Ptprcap, Cd300lf, Grin2b, Thy1, Calcoco2, Fyttd1, Gatad2a, Asah2, Stxbp5, Krt5,
Gfra1, Itgae, Klhl3, Tctn1, Rgl3, Ss18, Tph2, Stat5b, Fstl4, Chia1, SERPINA1, Nup205, Il31, Klk15, Nit2, Cfap161, Spcs3, Npepl1, Sox21, Ankle2, Ccin, Mrps31, Slc46a2, Smarca1, Sack1f,
Ampd3, Pold2, Zfp800, Rhno1, Cyrib, Foxp4, Unc79, Synm, Taf8, Ly6g6f, Fgf18, Uxs1, Ribc2, Dnajc13, Camk1, Brip1, Ccr1, Zbtb18, Zfp629, Igfbp7, Alg8, Top3b, Foxf1, Rapgefl1, Hspd1,
Ppp2ca, Ftsj3, Btbd17, Ppp1r12c, Cd93, Bcan, Akirin1, Tpi1, Tmem121, Fbxo30, Cyp8b1, Calcr, Scrib, Cldn2, Rsu1, Tmprss9, Rnf139, Calhm3, Cdkl1, Aplnr, Msl3, Zcchc4, Cep83, Akt1, Hipk1,
Actg2, Auh, Cinp, Txndc11, Rprml, Sox10, Nsg2, Or5d14, Coxfa4, Ckm, Ncln, Lpar6, L3hypdh, Mog, Mmp28, Gdf10, Sec22c, Steap4, Gpx6, Cimip1, Eif4g2, Rabl2, Gas1, Yju2b, Tmem70,
Paxbp1, Padi4, Nudcd3, Tmem250, Tmem213, Cend1, Hcst, Noa1, Kif21a, Rnd2, Polg2, Rcsd1, Enthd1, Eif3a, Rexo2, Tlcd3a, ZNF23, Aipl1, Ppy, Cep295nl, Efna4, Acads, Dgat2l6, Catsper2, Rhot2,
Prickle1, Rnf213, Pid1, Pfas, Oas1b, Tspear, Uchl3, Rhbdf1, Flii, Vps53, Helq, Pla2g5, Gstt4, Ccdc69, SUPT20HL2, Rft1, Shisa2, Gnal, Ptpn5, Klrb1, Fam180a, Wfdc8, Mmachc, Cd55, Or8k3,
Adam33, Txn2, Tex19.1, Cd22, Pyy, Sh2d7, Slc40a1, Ccdc33, Tnfaip1, Nedd4l, Tshz3, Cacnb1, Zbtb49, Sepsecs, Cfap20dc, Sap18, Mark4, Thsd7a, Aktip, Pemt, Mrpl41, Il6ra, Tspan10, B3gnt9, Adamts1,
Rab14, Rab5if, Bpifa3, Htr4, Ccdc170, Nr5a1, Bcat2, Klhdc2, Il27ra, Slc25a22, Uck1, Cog6, Rxfp4, Trp53i11, Fyco1, Fitm1, Htr5a, Ypel3, Gdf2, Gmppa, Fam184b, Tmem125, Spata9, Btk, Pthlh,
Wfikkn1, Daam2, Atp11a, ALPP, Tinagl1, Gak, Sbsn, Lrrc7, Pitpnm1, Hspa1b, Fbxw4, Ttf2, Maf1, Mrps34, LOC107987479, SPATA31F1, Gjc2, Slc22a3, Ado, Phactr2, Fgf13, Kncn, Kcna5, Sap30l, Actl9,
Fbp1, Tmem266, P2ry14, Zfp91, Rimbp2, Drc5, Btbd1, Cisd1, Smu1, Adrb1, Fam131c, Gk, Slc18a2, Cnga4, Nlrp4e, Cacna1e, AU040320, PWWP4, Hacd1, Zfp511, Man2a2, Ehbp1l1, Aldh8a1, Fpgs, Dnaaf8,
Acsl3, Nthl1, Chrm5, Cabp7, Acp4, Kcnip1, Map2k2, Syne1, Gphn, Gramd1a, Stmn1, Bsnd, Sdhc, Galp, Cxxc1, Gyg1, Cep128, Actl7b, Cnksr3, Timm17b, Mtfr1, Cox6c, Lif, Kiss1r, Rpl29,
Smim1, Aifm2, Syngr1, Banf2, Ctso, Amfr, Mrpl18, Glipr1, Vwa1, Prokr2, REG1A, MIURF, Drd1, Tcea3, Yme1l1, Tac4, Htra3, Plekhg5, Tas2r138, Pelo, Stard10, Stk25, Chrm1, Nsf, Itga9,
Gps2, Tcf23, Cbfa2t3, OR2AK2, Angpt4, Ncs1, Tmcc1, Tff2, Lnx1, Prima1, Krtap1-4, Dus2, Garin1b, ZNF292, Fank1, Dpysl4, Mesp1, Shisa6, Kctd11, Rbm42, Hamp, Dcun1d3, Sytl2, Pla2g4b, Tmem45a,
Zfp24, Plin4, Fancf, Rplp2, Mrpl49, Mgam, SLC22A9, Dlc1, Pigq, Coprs, Ddx56, Pdzd2, Sdcbp2, Tnfsf12, Micos10, Bnip3, Rint1, Chst2, Kcnj2, Ctnna1, Pms2, Calhm6, Aoc1, Scnn1a, Adh7,
Brdt, Fdps, Mycbpap, Sh3bgrl, Vtcn1, Msra, Zbtb46, Prcc, R3hcc1, Ccl5, MS4A6A, Slc47a1, Sox18, Ndrg3, Rad9b, Tirap, ZNF429, Mrpl48, Aqp9, Gnrhr, Ctcfl, Nphs1, Mx1, Fam222a, Stil,
Asphd2, Cuzd1, Rassf7, Psmb9, Arpc1b, Gpatch8, Nprl3, Sapcd1, Efs, Padi3, Tmem205, Coq10b, Fam217b, Agpat2, Nhlrc4, Pitpnm2, Alkal2, Glis2, Ano6, Pde4c, Pgap3, Ankrd61, Gal3st3, Kcnc2, Slc60a1,
Exoc8, Ubac1, Nnt, Colec11, Asb13, CHRFAM7A, Or4c15, Atp1b2, Men1, Ube2b, Usp32, Ankdd1a, Stxbp5l, Syt8, Nlgn2, H2ab2, Porcn, Pnkd, Als2, Prdx5, Tsc2, FAM236B, Hhip, Rad54l2, Mamld1,
Efnb3, Abce1, Dennd1c, Uba5, Zfhx2, Acap3, Gfi1, Map2k5, Brat1, Kank1, Akr1b10, Zbtb7b, Soat2, C1qtnf1, Tubgcp2, Adss1, Cadps2, Cd300c, Dennd1b, Idh2, Ptprs, Slc22a2, Tfip11, Dpep3, Rbms3,
Invs, Vamp8, Clec4e, Rgmb, Hsd17b12, Gpr141, Fbxl22, Lima1, Elf2, Slc27a4, Btbd10, Gpank1, Ext2, Gpc1, Kif26a, TCL1B, Usp38, Hdac1, Tmem267, Mylk2, Or8d1, Smyd3, Cdhr5, Slc2a7, Slc61a1,
OR7A17, Dlx6, Ttc13, Pabpc6, Snx33, Stard13, Cd160, Foxd2, PRAMEF7, Trex1, Osbpl8, Cox5b, Prss57, Metap1, Fbxl2, Oxld1, Kcnq5, Cldn11, Trim60, Sos1, Sec14l2, Rasl11b, Egfl8, Kcnk7, Obscn,
Pkp3, Col6a1, Txnrd2, Tmie, Slc9c1, Stum, Ndufaf8, Tac1, Gpr25, Il31ra, Snapc4, Dcp2, Hpcal1, Dnaaf3, Garin4, Ppm1n, Ube4a, Cmtm5, Polr1d, Mipep, Or10g3, Mpeg1, Pfn2, Nid2, Phactr4, Ltbp3,
Dmwd, Tnfrsf13b, DEFB4B, Kdelr2, Cbr1, Mbip, Gdf7, Naaladl1, Smg5, Card19, Bmp3, Ap3s2, Armh3, Ldlrad2, Snx8, Cab39, SLFN11, Dhh, Heca, Fgf8, Muc20, Kmt2b, Sp140, Kcnmb4, Dcph1,
Lta, Cdca5, Cdc34, S1pr4, Nmrk2, Xkr6, Tvp23a, Clpsl2, Erc2, Hr, Mapk8ip3, Ccdc85c, CYP2J2, Ncdn, Adgrg1, Dpf2, Prl, Aup1, Tas1r1, Tiam2, Slc35d3, Tlr3, Usp50, Nrg1, Golm2,
Gldc, Tbx20, Ica1l, Cd2ap, Kyat1, Pnma3, Krtap16-1, KRTAP5-11, Tpp2, Or51f1, Ubr3, Meis3, Myom2, ZNF747, Nudt22, Gprin1, Mcfd2, Fpr2, Nfkb1, SPIN2B, Slc2a6, Slc5a10, ZNF853, Nxn, C1galt1,
Dipk2a, Uqcrc2, Tmem102, Pla2g2f, Cep170, Tnnc1, Abhd17c, Smoc2, Uhrf1, Stk4, Svip, Reck, Ankrd13d, Chchd3, C2cd2l, Khdrbs2, Cartpt, Nudt3, Entpd4, Wbp4, G0s2, Ccdc180, Bfsp2, Rnf7, Slc16a8,
Smim35, SLC60A2, Nckap5, Rpusd3, Cep55, Sowahb, Emx2, Irgm1, Kbtbd2, Plpp4, Tnfrsf18, Gjd3, Tmem271rt, Cnot10, Syngap1, Tmem198, Dnm1l, Nudt4, Rgs17, Rnf216, Amer1, Nfkb2, Bbs9, Slc6a6, Kcnab1,
Jak3, Gramd2b, Wrn, Acot1, Spaar, Tmem252, SPDYE21, Cep89, Traf3ip3, Spop, Mocs2, Tagap, Mia3, Rnf222, Prok1, Srpk3, Usp47, Snx32, Bco1, Rps20, Msantd5, Ccdc154, Tcfl5, Cog1, Cacna2d4,
Mbd6, Tob2, TAS2R10, Aknad1, Fzd9, Pdha1, Tmem245, Adgre5, Trpm4, Arhgap9, Pdia4, Dcaf10, Tgm2, Camk2n2, Clrn1, Itm2b, Cacna2d2, Ankrd10, Lonrf1, Ninl, Kctd8, Serinc5, Arhgef1, Ddit3, Abhd17a,
Gdpgp1, Kirrel2, Klf14, Rgcc, RBAK-RBAKDN, Mtmr3, Lrrc3c, Cep97, Gprin2, Kng1, Ccl27a, Hsd3b7, Mpp3, Ccdc40, Cabp2, Evx1, Bhmt, Snx24, Fastk, Baalc, Krtap5-2, Osbpl1a, Ano7, SLC25A52, Slc9a3,
Esrp1, Nit1, Atp2b1, Hspb8, F5, Apoa4, Frey1, Eml2, Clcnka, Il15, Abitram, Pdcd2, Orc6, Tlnrd1, Creb1, Krtap3-1, Thrap3, Senp5, Ncbp2, Tubb4a, Dync2i2, Actrt2, Etv3l, Slc38a1, Or2ag2,
Elof1, Pard6b, SSX4B, Armh1, Ube2t, Rbpjl, Hcn4, Gjb3, Rnf152, Ldlrad3, Snx17, Mt3, Col27a1, Klhl30, Ptp4a1, Cybrd1, LILRB5, Ube2e2, Pof1b, Gpr68, VN1R4, Siglec15, Anxa2, Atp6v0b, Ntsr1,
Ikbke, Thap3, Hnrnpl, Or2h1, C4a, Fam234a, Armc5, Fbxl5, B4galt6, Msi1, Hcfc1, Purg, Mrps24, Clec4f, Dner, Opn1sw, Gpx4, Mfap2, Psmc2, Cntrob, Klhl32, Nanos1, Acp7, Mroh5, Irx2,
Kat7, Mei1, Birc7, Zfp69, Lrrc30, Polr2b, Nav3, Bcl9, CCL23, Ccdc85a, Xkr8, Mkrn2os, Rab31, Als2cl, Siglec1, DNAH7, Tagln3, Sv2b, Hnrnpf, Tmed4, Il17b, Ptov1, Arglu1, Fbxo41, Pfdn2,
Arid5b, Gnaz, Fndc4, Med31, Ptpn20, Gucy1a1, Slc23a1, Ttc34, Plcd3, Hdgfl1, Vps35, Pkd2l2, Rhou, Trabd, Pi4ka, Sco2, Hectd1, Nodal, Spag8, Stag3, Catspere1, Api5, Tex13b, Il10ra, Coq8b,
Rflna, Sptbn4, CMTM2, MORC2, Serpind1, Exoc6b, Atp5pf, Ifnl2, Tmco2, Tmem59l, Nr4a3, Akr1a1, Lypd1, RSPH3, Or10ad1, Ckap5, Mesd, Orm2, Rdh10, Ptpru, Vegfb, Abcc8, Map6d1, Taf3, Csf2ra,
Gpnmb, Sgms1, Rnf125, Dynlt4, Ddi2, Pccb, Stc1, Zc3hav1l, Fubp3, Gpr61, Myadml2, Fam120a, Unc5d, Clcn4, Sec13, Itih6, UTP14C, Rap1gap2, Tnip2, Fbrs, Mblac2, Them5, Ccdc190

Gene list: ZIC2
